Organism: Homo sapiens
Source: Probes & Drugs

Targets (22):
- ADRA1A (adrenoceptor alpha 1A): antagonist; cellular pActivity 8.52
- ADRA1B (adrenoceptor alpha 1B): antagonist
- ADRA2A (adrenoceptor alpha 2A): biochemical pActivity 6.38
- CHRM1 (cholinergic receptor muscarinic 1): cellular pActivity 6.82
- CHRM2 (cholinergic receptor muscarinic 2): biochemical pActivity 6.69
- CYP1A2 (cytochrome P450 family 1 subfamily A member 2): biochemical pActivity 5.8
- CYP2D6 (cytochrome P450 family 2 subfamily D member 6 (gene/pseudogene)): biochemical pActivity 5.6
- DRD1 (dopamine receptor D1): antagonist; biochemical pActivity 7.38; cellular pActivity 5.85
- DRD2 (dopamine receptor D2): antagonist; biochemical pActivity 7.11
- DRD3 (dopamine receptor D3): biochemical pActivity 7.98
- HTR1A (5-hydroxytryptamine receptor 1A): antagonist; biochemical pActivity 6.61
- HTR2A (5-hydroxytryptamine receptor 2A): antagonist
- KCNH2 (potassium voltage-gated channel subfamily H member 2): biochemical pActivity 5.6
- LEF: biochemical pActivity 5.6
- LMNA (lamin A/C): biochemical pActivity 5.25
- OPRM1 (opioid receptor mu 1): biochemical pActivity 5.62
- PRNP (prion protein (Kanno blood group)): cellular pActivity 5.3
- SLC6A2 (solute carrier family 6 member 2): biochemical pActivity 6.79
- SLC6A3 (solute carrier family 6 member 3): biochemical pActivity 4.71
- SLC6A4 (solute carrier family 6 member 4): biochemical pActivity 6.84
- TBXA2R (thromboxane A2 receptor): cellular pActivity 4.86
- TSHR (thyroid stimulating hormone receptor): biochemical pActivity 5.1

Compound: ACEPROMAZINE
